ORC4
Homo sapiens, Harmonizome dataset Pathway Commons Protein-Protein Interactions

origin recognition complex, subunit 4. The origin recognition complex (ORC) is a highly conserved six subunit protein complex essential for the initiation of the DNA replication in eukaryotic cells. Studies in yeast demonstrated that ORC binds specifically to origins of replication and serves as a platform for the assembly of additional initiation factors such as Cdc6 and Mcm proteins. This gene encodes a subunit of the ORC complex. Several alternatively spliced transcript variants, some of which encode the same protein, have been reported for this gene. [provided by RefSeq, Oct 2010] (NCBI Entrez Gene Database, 5000)

Link: http://www.ncbi.nlm.nih.gov/gene/5000
Set type: interacting protein
Association: protein-protein associations from low-throughput or high-throughput protein-protein interaction data
Measurement: association by data aggregation

Genes (46):
- APP (amyloid beta precursor protein)
- ATR (ATR checkpoint kinase)
- ATRIP (ATR interacting protein)
- CCL2 (C-C motif chemokine ligand 2)
- CCNA1 (cyclin A1)
- CCNA2 (cyclin A2)
- CCND1 (cyclin D1)
- CDC7 (cell division cycle 7)
- CDK2 (cyclin dependent kinase 2)
- CDKN1A (cyclin dependent kinase inhibitor 1A)
- CDKN1B (cyclin dependent kinase inhibitor 1B)
- CDKN2A (cyclin dependent kinase inhibitor 2A)
- CTBP1 (C-terminal binding protein 1)
- DBF4 (DBF4-CDC7 kinase regulatory subunit)
- FBXL5 (F-box and leucine rich repeat protein 5)
- FBXL8 (F-box and leucine rich repeat protein 8)
- FBXO25 (F-box protein 25)
- FBXO6 (F-box protein 6)
- FZR1 (fizzy and cell division cycle 20 related 1)
- JMY (junction mediating and regulatory protein, p53 cofactor)
- KPNA1 (karyopherin subunit alpha 1)
- MCM10 (minichromosome maintenance 10 replication initiation factor)
- MCM2 (minichromosome maintenance complex component 2)
- MCM3 (minichromosome maintenance complex component 3)
- MCM4 (minichromosome maintenance complex component 4)
- MCM6 (minichromosome maintenance complex component 6)
- MCM7 (minichromosome maintenance complex component 7)
- MLH1 (mutL homolog 1)
- MTUS1 (microtubule associated scaffold protein 1)
- NRF1 (nuclear respiratory factor 1)
- ORC1 (origin recognition complex subunit 1)
- ORC2 (origin recognition complex subunit 2)
- ORC3 (origin recognition complex subunit 3)
- ORC5 (origin recognition complex subunit 5)
- ORC6 (origin recognition complex subunit 6)
- POLA1 (DNA polymerase alpha 1, catalytic subunit)
- POLA2 (DNA polymerase alpha 2, accessory subunit)
- POLE (DNA polymerase epsilon, catalytic subunit)
- POLE2 (DNA polymerase epsilon 2, accessory subunit)
- PRIM1 (DNA primase subunit 1)
- PRIM2 (DNA primase subunit 2)
- RB1 (RB transcriptional corepressor 1)
- RPA2 (replication protein A2)
- UBC (ubiquitin C)
- XRCC5 (X-ray repair cross complementing 5)
- XRCC6 (X-ray repair cross complementing 6)
